Gene list: GOBP_ESTABLISHMENT_OF_RNA_LOCALIZATION
Species: Homo sapiens
Database: MSigDB 2026.2.Hs, GO biological process
Description: establishment of RNA localization
Exact source: GO:0051236

Members (126):
- AGFG1 (ArfGAP with FG repeats 1)
- AKAP8L (A-kinase anchoring protein 8 like)
- ALKBH5 (alkB homolog 5, RNA demethylase)
- ALYREF (Aly/REF export factor)
- ARC (activity regulated cytoskeleton associated protein)
- ATM (ATM serine/threonine kinase)
- ATR (ATR checkpoint kinase)
- ATXN2 (ataxin 2)
- CASC3 (CASC3 exon junction complex subunit)
- CETN2 (centrin 2)
- CETN3 (centrin 3)
- CHTOP (chromatin target of PRMT1)
- CKAP5 (cytoskeleton associated protein 5)
- CPSF6 (cleavage and polyadenylation specific factor 6)
- DDX19A (DEAD-box helicase 19A)
- DDX19B (DEAD-box helicase 19B)
- DDX25 (DEAD-box helicase 25)
- DDX39A (DExD-box helicase 39A)
- DDX39B (DExD-box helicase 39B)
- DHX9 (DExH-box helicase 9)
- EIF4A3 (eukaryotic translation initiation factor 4A3)
- EIF4E (eukaryotic translation initiation factor 4E)
- ENY2 (ENY2 transcription and export complex 2 subunit)
- ERH (ERH mRNA splicing and mitosis factor)
- FMR1 (fragile X messenger ribonucleoprotein 1)
- FXR1 (FMR1 autosomal homolog 1)
- FXR2 (FMR1 autosomal homolog 2)
- FYTTD1 (forty-two-three domain containing 1)
- GLE1 (GLE1 RNA export mediator)
- HHEX (hematopoietically expressed homeobox)
- HNRNPA1 (heterogeneous nuclear ribonucleoprotein A1)
- HNRNPA2B1 (heterogeneous nuclear ribonucleoprotein A2/B1)
- IWS1 (interacts with SUPT6H, CTD assembly factor 1)
- KHDRBS1 (KH RNA binding domain containing, signal transduction associated 1)
- KIF5C (kinesin family member 5C)
- KPNB1 (karyopherin subunit beta 1)
- LUZP4 (leucine zipper protein 4)
- MAGOH (mago homolog, exon junction complex subunit)
- MAGOHB (mago homolog B, exon junction complex subunit)
- MCM3AP (minichromosome maintenance complex component 3 associated protein)
- MRPL18 (mitochondrial ribosomal protein L18)
- NCBP1 (nuclear cap binding protein subunit 1)
- NCBP2 (nuclear cap binding protein subunit 2)
- NCBP2L (nuclear cap binding protein subunit 2 like)
- NCBP3 (nuclear cap binding subunit 3)
- NEAT1 (nuclear paraspeckle assembly transcript 1)
- NPAP1 (nuclear pore associated protein 1)
- NRDE2 (NRDE-2, necessary for RNA interference, domain containing)
- NSUN2 (NOP2/Sun RNA methyltransferase 2)
- NUP107 (nucleoporin 107)
- NUP133 (nucleoporin 133)
- NUP153 (nucleoporin 153)
- NUP155 (nucleoporin 155)
- NUP160 (nucleoporin 160)
- NUP188 (nucleoporin 188)
- NUP214 (nucleoporin 214)
- NUP62 (nucleoporin 62)
- NUP85 (nucleoporin 85)
- NUP88 (nucleoporin 88)
- NUP93 (nucleoporin 93)
- NUP98 (nucleoporin 98 and 96 precursor)
- NXF1 (nuclear RNA export factor 1)
- NXF2 (nuclear RNA export factor 2)
- NXF2B (nuclear RNA export factor 2B)
- NXF3 (nuclear RNA export factor 3)
- NXF5 (nuclear RNA export factor 5)
- NXT1 (nuclear transport factor 2 like export factor 1)
- NXT2 (nuclear transport factor 2 like export factor 2)
- PABPN1 (poly(A) binding protein nuclear 1)
- PCID2 (PCI domain containing 2)
- PEG10 (paternally expressed 10)
- PHAX (phosphorylated adaptor for RNA export)
- PNPT1 (polyribonucleotide nucleotidyltransferase 1)
- POLDIP3 (DNA polymerase delta interacting protein 3)
- POM121 (POM121 transmembrane nucleoporin)
- POM121B (POM121 transmembrane nucleoporin B (pseudogene))
- POM121C (POM121 transmembrane nucleoporin C)
- POM121L2 (POM121 transmembrane nucleoporin like 2)
- QKI (QKI, KH domain containing RNA binding)
- RAE1 (ribonucleic acid export 1)
- RAN (RAN, member RAS oncogene family)
- RBFOX1 (RNA binding fox-1 homolog 1)
- RBM15B (RNA binding motif protein 15B)
- RBM33 (RNA binding motif protein 33)
- RBM8A (RNA binding motif protein 8A)
- RFTN1 (raftlin, lipid raft linker 1)
- RTRAF (RNA transcription, translation and transport factor)
- SARNP (SAP domain containing ribonucleoprotein)
- SEM1 (SEM1 26S proteasome subunit)
- SETD2 (SET domain containing 2, histone lysine methyltransferase)
- SIDT1 (SID1 transmembrane family member 1)
- SIDT2 (SID1 transmembrane family member 2)
- SLBP (stem-loop histone mRNA binding protein)
- SMG1 (SMG1 nonsense mediated mRNA decay associated PI3K related kinase)
- SMG5 (SMG5 nonsense mediated mRNA decay factor)
- SMG6 (SMG6 nonsense mediated mRNA decay factor)
- SMG7 (SMG7 nonsense mediated mRNA decay factor)
- SNUPN (snurportin 1)
- SRSF3 (serine and arginine rich splicing factor 3)
- SSB (small RNA binding exonuclease protection factor La)
- TERF1 (telomeric repeat binding factor 1)
- TGFBR2 (transforming growth factor beta receptor 2)
- THOC1 (THO complex subunit 1)
- THOC2 (THO complex subunit 2)
- THOC3 (THO complex subunit 3)
- THOC5 (THO complex subunit 5)
- THOC6 (THO complex subunit 6)
- THOC7 (THO complex subunit 7)
- TOMM20 (translocase of outer mitochondrial membrane 20)
- TOMM20L (translocase of outer mitochondrial membrane 20 like)
- TPR (translocated promoter region, nuclear basket protein)
- TST (thiosulfate sulfurtransferase)
- UPF1 (UPF1 RNA helicase and ATPase)
- UPF2 (UPF2 regulator of nonsense mediated mRNA decay)
- WNK1 (WNK lysine deficient protein kinase 1)
- XPO1 (exportin 1)
- XPO5 (exportin 5)
- XPOT (exportin for tRNA)
- YBX1 (Y-box binding protein 1)
- YTHDC1 (YTH N6-methyladenosine RNA binding protein C1)
- ZC3H11A (zinc finger CCCH-type containing 11A)
- ZC3H11B (zinc finger CCCH-type containing 11B)
- ZC3H11C (zinc finger CCCH-type containing 11C)
- ZC3H11D (zinc finger CCCH-type containing 11D)
- ZFP36 (ZFP36 zinc finger CCCH-type)
- ZFP36L1 (ZFP36 like 1 zinc finger CCCH-type)
